Organism: Homo sapiens
Source: Enrichr library ProteomicsDB 2020
Set type: proteins with high abundance in a cell line or tissue by mass spectrometry
Resource: https://www.proteomicsdb.org/

Genes (471):
ABCC1, ABCC5, ABHD5, ACD, ACP1, ACSF2, ACTL6A, ACTR6, ACY1, ADAT2, ADPGK, ADSS1, AEBP2, AFF4, AGPAT2, AHNAK2, AKAP12, ALAS1, ALCAM, ALDH3B1, ALDOA, ALKBH3, ALKBH8, AMOTL2, ANKRD40,
ANKS1A, ANP32B, ANTXR2, ANXA1, ANXA3, AP1AR, AP3M2, ARFIP2, ARHGAP12, ARHGAP29, ARHGAP32, ARHGAP5, ARHGAP8, ARHGEF12, ARID4A, ARL15, ARMC10, ARRDC1, ASB6, ASRGL1, ATG2A, ATN1, ATOX1, ATP9A, ATR,
B4GALT7, BARD1, BCAR3, BCL2L15, BCL9L, BCOR, BIN3, BLTP2, BLTP3B, BOD1, BRAF, C14orf119, C1GALT1C1, C5orf15, C6orf89, CA9, CALB1, CAPG, CAPZA2, CASZ1, CAV2, CBFA2T2, CBR1, CCDC33, CD59,
CDC42BPA, CDC42BPB, CDC42EP4, CDCP1, CGREF1, CHCHD10, CHD6, CHPF2, CLIC1, COL17A1, COX17, CPOX, CRIM1, CROCC, CSNK1G3, CTHRC1, CTTN, CYB5B, CYB5R2, DCAF6, DCBLD2, DDR1, DHDDS, DHX32, DNAAF10,
DNAJB1, DNAJC25, DNLZ, DPY19L1, DSTN, DUS3L, DYNC1I1, EEPD1, EGFR, EHD4, EHHADH, EIF4H, EIF5, EIF6, EMC9, ENO2, EPB41L1, EPC1, EPHA1, EPS8, ERCC6L, ERGIC2, ERICH1, ERLIN1, ESRP2,
EVI5L, EXD2, EXPH5, EZR, F3, FAAP100, FADS3, FAM120C, FAM162A, FAM168A, FAM3C, FBXL20, FBXO11, FCER1G, FCHSD1, FEZ2, FHIP1B, FKBP4, FLNB, FMN1, FOSL1, FOXO3, FRMD6, FRMD8, FZD6,
GALNT12, GALNT4, GATAD1, GDAP1, GET1, GIPC1, GLCE, GLIPR1, GLRX5, GLS, GOLGA1, GOLGA5, GOLGB1, GOLIM4, GOT1, GPAT3, GPRC5A, GRPEL1, GSKIP, GSTO1, GTF2H3, GTF2IRD1, HECA, HEXIM2, HJURP,
HLCS, HMOX2, HOMER1, HPCAL1, HPDL, ID1, IFITM3, IFT172, IFT20, IFT57, IGF2BP2, IGFBP6, INO80C, IRS1, ITFG1, ITGA2, ITGB6, ITGB8, ITPR3, KEAP1, KGD4, KIAA1191, KIAA1586, KIF16B, KIF3B,
KLF5, KLHL11, KPNA3, KRAS, KRT13, KRT20, LAMA3, LARP6, LARS2, LCLAT1, LDLR, LMTK2, LPIN1, LRP10, LRRC1, LTBR, LYST, MACROD1, MAF1, MAML1, MANBAL, MANSC1, MAP3K2, MAPDA, MAPKAP1,
MARVELD3, MAST4, MED10, MED13, MED13L, MEST, MET, METTL9, MGAT5, MGMT, MICAL2, MINPP1, MLLT1, MLXIP, MMACHC, MPI, MPP7, MRM1, MRPL16, MRPL32, MRPL4, MRPS18A, MSLN, MST1R, MT-ND6,
MTAP, MYO10, MYO9A, MYOF, MZT2B, NAA20, NAB1, NAMPT, NANP, NCAPH2, NDFIP1, NDUFAB1, NECAP1, NF1, NGEF, NMRAL1, NRP1, NRP2, NSUN6, NTAN1, NUDT14, NUSAP1, ORC3, ORMDL3, OSBPL8,
PAFAH1B2, PAM, PATJ, PCDH1, PCGF3, PCMT1, PDXDC1, PDZD8, PEX6, PFKFB3, PFKFB4, PGAM1, PHF21A, PHLDA1, PI4K2A, PIGG, PIGQ, PIP4K2C, PITPNC1, PKM, PKMYT1, PLAU, PLAUR, PLCD3, PLEK2,
PLIN3, PLXNA2, PM20D2, PMPCA, PNP, PNPLA2, PNPO, POLI, POLL, POLRMT, PPFIA1, PPFIBP1, PPIP5K1, PPP1CC, PPP1R11, PPP2R3A, PPTC7, PRKAR1B, PRTFDC1, PTPN3, PTRH1, PUS7L, PXN, PYCR3, QTRT1,
R3HCC1, R3HDM4, RAB11FIP5, RAB23, RABIF, RAD23B, RASAL1, RASSF7, RBKS, REST, RFFL, RHBDF2, RICTOR, RILPL1, RIN1, RNF10, RNF149, RPP25, RPS6KA4, RPTOR, RRN3, RUFY2, RXRB, S100A2, S100A4,
SACK1B, SAV1, SCAND1, SDHAF2, SEC22A, SEMA4B, SENP2, SENP6, SERINC3, SERINC5, SET, SFN, SFR1, SFXN4, SH2D3A, SH2D4A, SIK2, SIX4, SLC20A2, SLC30A5, SLC30A6, SLC35E1, SLC38A9, SLC5A3, SLCO4A1,
SMAD5, SMARCC2, SMUG1, SMURF2, SNX21, SNX33, SNX9, SORD, SOWAHC, SPAG9, SPG21, SPICE1, SPINT1, SSBP1, ST7, STARD13, STEAP1, STEAP2, STIM2, STK32C, STK39, STRN3, SUDS3, SUMO2, SUMO3,
SYNJ2, TAF7, TANC1, TAOK2, TAX1BP3, TBL1XR1, TBX3, TCF7L2, TEAD1, TGFBR1, THAP12, TJP1, TMCC1, TMCO6, TMEM102, TMEM106B, TMEM123, TMEM128, TMEM161B, TMEM259, TMEM41B, TMSB10, TMUB2, TNFRSF10A, TNRC6C,
TOMM34, TOPBP1, TP53, TPCN1, TRAF7, TRIM44, TRIM59, TRIP11, TRUB1, TSC22D1, TSC22D2, TSEN2, TSEN54, TSPAN1, TSPYL1, TTC12, TTC9C, TTL, TTPAL, TUFM, TXN, TYW1, UBE2N, UBE2Z, USP11,
USP40, UXS1, VMA21, VMP1, VTI1A, WDR45, WIPF2, XYLT2, YIF1A, YIPF6, ZBTB1, ZBTB2, ZDHHC6, ZER1, ZHX2, ZKSCAN1, ZMIZ2, ZNF292, ZNF511, ZNF629, ZNF768

Set: Colon HDC-8 PDB:200098 HDC-8 CRC65
